GO term: cellular response to osmotic stress
Species: Escherichia coli K-12
Database: Gene Ontology annotations
Description: Any process that results in a change in state or activity of a cell (in terms of movement, secretion, enzyme production, gene expression, etc.) as a result of a stimulus indicating an increase or decrease in the concentration of solutes outside the organism or cell.
Identifier: GO:0071470
Synonyms: cellular osmotic response; cellular osmotic stress response
Parent terms: is a response to osmotic stress; is a cellular response to chemical stress; is a cellular response to abiotic stimulus
Child terms with annotated genes: osmosensory signaling pathway (4); cellular response to salt stress (2); cellular hyperosmotic response (6); cellular hypotonic response (1)
Aspect: biological process
Evidence codes: EXP inferred from experiment; IBA biological aspect of ancestor; IDA direct assay; IEA electronic annotation; IEP expression pattern; IMP mutant phenotype

Genes annotated directly (8):
- proV (glycine betaine ABC transporter ATP binding subunit ProV): involved in, IDA PMID:23249124; IEA
- mscM (miniconductance mechanosensitive channel MscM): acts upstream of or within, EXP PMID:22874652
- proX (glycine betaine ABC transporter periplasmic binding protein ProX): involved in, IDA PMID:23249124
- rcsC (histidine kinase RcsC): acts upstream of or within, IMP PMID:8576059
- ybiO (moderate conductance mechanosensitive channel YbiO): acts upstream of or within, EXP PMID:22874652
- ynaI (small conductance mechanosensitive channel YnaI): acts upstream of or within, IMP PMID:22874652 | involved in, IBA
- ybdG (miniconductance mechanosensitive channel YbdG): acts upstream of or within, IEP PMID:20616037 | involved in, IEA; IBA
- proW (glycine betaine ABC transporter membrane subunit ProW): involved in, IDA PMID:23249124

Complexes and other annotated entities (1):
- Glycine/Proline betaine ABC transporter complex: involved in, IDA PMID:23249124

Further genes annotated to more specific terms (9):
treA, proP, phoQ, proQ, osmF, loiP, yggT, treF, glrK
